Organism: Homo sapiens
Source: miEAA, miRBase Seed family mature

microRNAs (2):
- hsa-miR-6731-5p
- hsa-miR-8085

microRNA set: GGGAGAG
